ACP1 (Saccharomyces cerevisiae): relations recorded in curated interaction databases

ACP1 interacts with CCR4 (BioGRID) [PMID 29158339]; FMC1 (IntAct/BioGRID) [PMID 16554755]; NAB2 (BioGRID) [PMID 19840948]; NFS1 (IntAct) [PMID 16554755]; ORC1 (BioGRID) [PMID 20595233]; SLF1 (BioGRID) [PMID 22271760].